Organism: Homo sapiens
Source: CellMarker 2.0
Tissue: Pancreas
Condition: normal

Marker genes (2):
- HBG1 (hemoglobin subunit gamma 1): experiment (PMID 34035279)
- ALAS2 (5'-aminolevulinate synthase 2): experiment (PMID 34035279)

Cell type: Blood cell, Pancreas
Cell Ontology: CL:0000081
Papers: A 3D system to model human pancreas development and its reference single-cell transcriptome atlas identify signaling pathways required for progenitor expansion. Nature communications 2021 (PMID 34035279)
